Organism: Drosophila melanogaster
Source: FlyBase phenotype annotations (phenotypic class, or the anatomical structure affected)

Genes whose perturbation gives this phenotype (5):
- elB (elbow B): elB<d47> PMID:12117809
- jing (jing): jing<3> PMID:12015288
- pck (pickel): pck<G0044> PMID:14536062; pck<G0012> PMID:14536062
- sli (slit): sli<2> PMID:14651924
- tgo (tango): tgo<3> PMID:15818484

Phenotype: tracheal transverse connective primordium
Region of the tracheal primordium that develops into the embryonic/larval transverse connective. During stages 11 and 12, the invaginating tracheal pit forms an L shape. The arm of the L heading inwards from the surface forms the spiracular branch primordium, the other arm forms the transverse connective primordium.
Identifier: FBbt:00005580
Synonyms: embryonic transverse connective
Parent terms: is a tracheal branch primordium; is a primary segmental tracheal branch primordium; part of tracheal pit
